# MP:0000278 abnormal myocardial fiber morphology

Organism: Mus musculus
Source: Enrichr library MGI Mammalian Phenotype 2017
Set type: genes associated with a phenotype

Genes (88):
Aars1 Abl1 Acadm Acadvl Actc1 Agtr2 Akap12 Alpk3 Asl Ate1 Bcar1 Bin1 Cacna1h Calr Casq2 Cav1 Cav3 Clu Cpap Csrp3 Cxadr Cybb Des Dusp8 Emd
Esr2 Foxm1 Fxr1 Gaa Hadhb Hbegf Hey2 Idua Ighmbp2 Itpa Jarid2 Jph2 Lama4 Large1 Lep Lepr Lmna Lmod2 Marveld2 Med30 Mrtfa mt-Co1 Mybpc3 Myh10 Myh6
Myl7 Myo18b Myoz2 Ngf Nppb Pepd Pik3cg Plec Pmm2 Polg Ppara Pparg Prickle1 Ptcd2 Rbm20 RNR2 Rps6ka2 Ryr2 Sgpl1 Slc6a6 Sod2 Sos1 Sptbn1 Tab1 Terc
THUMPD3-AS1 Tk2 Tmod1 Tnni3 Tnnt2 Trpm2 Ttn Ube4b Vav3 Vcl Vegfa Xirp1 Xirp2
